Organism: Homo sapiens
Source: GenCC gene-disease validity submissions

Genes (1):
- ABCA1 (ATP binding cassette subfamily A member 1): strong (autosomal recessive, Labcorp Genetics (formerly Invitae)) PMID:10431238 PMID:10525055; supportive (autosomal recessive, Orphanet) PMID:10535983; definitive (autosomal recessive, G2P) PMID:10431236 PMID:10431237; strong (autosomal recessive, PanelApp Australia) PMID:10431236 PMID:10431237

Disease: Tangier disease
Identifier: MONDO:0008783
